# GO0045776 negative regulation of blood pressure

Organism: Rattus norvegicus
Source: miEAA, miRWalk GO mature

microRNAs (3):
rno-miR-150-5p, rno-miR-290, rno-miR-342-3p
